microRNA set: deoxynucleotide transmembrane transporter activity (GO:0030233)
Species: Homo sapiens
Database: miEAA, GO Annotations indirect mature

microRNAs (4):
- hsa-miR-1-3p
- hsa-let-7b-5p
- hsa-miR-155-5p
- hsa-miR-543
